# adenosylhomocysteinase activity

Organism: Sus scrofa
Source: Gene Ontology annotations
Aspect: molecular function
Evidence codes: IBA biological aspect of ancestor; IEA electronic annotation; ISS sequence or structural similarity

Catalysis of the reaction: S-adenosyl-L-homocysteine + H2O = adenosine + L-homocysteine.

Genes annotated directly (1):
- AHCY (adenosylhomocysteinase): enables, IEA; IBA; ISS

Identifier: GO:0004013
Parent terms: is a hydrolase activity, acting on carbon-sulfur bonds
